Organism: Dictyostelium discoideum
Source: Gene Ontology annotations
Aspect: biological process
Evidence codes: IMP mutant phenotype

Genes annotated directly (1):
- DDB_G0288977 (IQGAP-related protein): acts upstream of or within, IMP PMID:30622175; IMP PMID:38263885

GO term: negative regulation of macropinocytosis
Any process that stops, prevents or reduces the frequency, rate or extent of macropinocytosis.
Identifier: GO:1905302
Synonyms: down regulation of macropinocytosis; down-regulation of macropinocytosis; downregulation of macropinocytosis
Parent terms: is a negative regulation of pinocytosis; is a regulation of macropinocytosis
Regulates: negatively regulates macropinocytosis
